Disseminated cryptosporidium infection
Homo sapiens, Human Phenotype Ontology gene annotations

Disseminated infection with Cryptosporidium species, involving organs beyond the gastrointestinal tract such as the biliary tree, respiratory tract, or pancreas.

Identifier: HP:0031699
Synonyms: Disseminated cryptosporidiosis; Invasive Cryptosporidium infection; Severe Cryptosporidium infection
Parent terms: is a Opportunistic infection; is a Unusual Cryptosporidium infection

Genes with this phenotype in their diseases (2):
- MBL2 (mannose binding lectin 2): mannose-binding lectin deficiency (OMIM:614372)
- PIK3CD (phosphatidylinositol-4,5-bisphosphate 3-kinase catalytic subunit delta): Activated PI3K-delta syndrome 1 (ORPHA:693661, very rare)
